Compound: COMPOUND 7 [PMID: 31381331]
Species: Homo sapiens
Database: DGIdb

Targets (5):
- ITGB1 (integrin subunit beta 1): inhibitor; GuideToPharmacology
- ITGB3 (integrin subunit beta 3): inhibitor; GuideToPharmacology
- ITGB5 (integrin subunit beta 5): inhibitor; GuideToPharmacology
- ITGB6 (integrin subunit beta 6): inhibitor; GuideToPharmacology
- ITGB8 (integrin subunit beta 8): inhibitor; GuideToPharmacology
